SCF-dependent proteasomal ubiquitin-dependent protein catabolic process
Candida dubliniensis CD36, Gene Ontology annotations

The chemical reactions and pathways resulting in the breakdown of a protein or peptide by hydrolysis of its peptide bonds, initiated by the covalent attachment of ubiquitin, with ubiquitin-protein ligation catalyzed by an SCF (Skp1/Cul1/F-box protein) complex, and mediated by the proteasome.

Identifier: GO:0031146
Synonyms: SCF-dependent proteasomal ubiquitin-dependent protein breakdown; SCF-dependent proteasomal ubiquitin-dependent protein catabolism; SCF-dependent proteasomal ubiquitin-dependent protein degradation
Parent terms: is a proteasome-mediated ubiquitin-dependent protein catabolic process
Aspect: biological process
Evidence codes: IEA electronic annotation

Genes annotated directly (1):
- UBC4 (E2 ubiquitin-conjugating protein): acts upstream of or within, IEA
